Organism: Mus musculus (genes given as human orthologs)
Source: Harmonizome dataset Allen Brain Atlas Adult Mouse Brain Tissue Gene Expression Profiles
Set type: tissue
Association: gene-tissue associations by differential expression of gene across tissues
Measurement: gene expression by in situ hybridization

High expression (403):
CXCL2 PCNP INVS EXD1 ZNF182 HPF1 NBR1 CD300C MMP27 SLX4IP ANGPTL4 VPS51 COL4A2 DNAI2 FAAP24 CFI HYCC2 XPO6 RCE1 CD36 CUBN PCDHB16 SPIN4 CGAS PPP6C
CLDN7 RHAG FTMT NMUR2 DENND4C RRM2B CDC7 DRAP1 GCH1 NPFF UBE2V2 ASCC3 ITGAD PIGL NBAS SCGB3A2 GTPBP4 MPL DNHD1 LRRC47 IBSP TM2D3 TPRG1L HSPE1 MYO15A
PJVK SLC6A4 KLHDC10 PAFAH1B3 TRIM66 DUS2 CATSPERG DDC SPG7 LRRC43 LTN1 CD83 CHAF1B ZNF329 RTN3 BBS5 MYBPH PCDHAC1 ABCB10 RUNX2 MARCHF9 ZNF689 HAO1 ASL HCRTR1
MID1 GPAT3 MSC CLSTN3 GREM2 SHOC1 SLC39A7 ERP27 ATG2B DISP1 AGR3 SYNJ1 WDPCP HEXIM2 NMRK2 GPT2 NCAPH2 LRRN4CL KCNK9 BRCA2 CHIC2 POLR2M CCDC17 ZCWPW1 USHBP1
POFUT1 LIMK1 CD46 TAB1 LPCAT1 ADGRF3 HDX C1orf52 ICMT TMEM67 PNOC LIPT1 NCAPG DDX19B GTPBP8 TRMO VPS33B VAV2 HJV ZCCHC17 DAND5 DPP7 RPS11 GPALPP1 MTF2
NCCRP1 PCID2 CCL28 SETX SRPK3 CASTOR2 TMEM154 MAST2 PLCXD3 RTKN2 NSMAF SLC35E4 SYNE4 LYZL4 HAUS4 SLC5A8 WWP2 EVA1C SAT2 ODF4 GDPD3 AGTR2 ZNF773 SIRAL2 CHFR
TRPM7 GGCT UBQLN2 PNKP EPHB4 STRAP TFE3 SARS1 CPNE1 PSMB9 GPR139 CHAT FABP1 RANBP6 TONSL FAM89A PATJ TRIM65 CCDC27 SSMEM1 TREM1 CYS1 PHLPP2 TMEM126A LMLN
STAU2 RAB34 KRT6B DCAF4 GSDME TMX4 WDR64 UBE3A TTN SLC26A3 FAIM2 RND1 ZNF622 ANKUB1 OR10Q1 CASP9 ADAM2 SPX SLC25A36 XRRA1 ADPRM MVK PI4KA PSMG1 HSPA4L
CLRN3 RPS15A ADH4 CBFB MATCAP1 RPL13 TXNL4A LMO1 RASGRP2 OR10A2 MAP2K3 RXRB RNASE13 OR6K2 DOC2A EIF3H EBF3 PHYKPL SFT2D1 DGCR2 XTBD1 MRPL35 DCLRE1A ZNF408 ESPNL
GCC1 EN1 MKNK1 MYO9A NT5C3A ONECUT1 MED28 RAPSN PSMB2 STOML3 ATP8A1 SLC18A2 RIPK2 RAB43 RAB44 DNAJB8 TFAP2D NEUROG1 PLA2G12A RPL12 MISO1 RFXANK GPR174 SPACA9 TMEM39A
ELK4 GSK3B ATG16L2 DDX3X PPP2R3A GGNBP2 MASTL MAPT MSTO1 GABPB1 UGDH GIGYF1 VGLL2 GNAT2 RPL30 CORIN MAFK EPG5 CCDC146 RIGI SLC35A5 VHL NRSN2 FIGN LARP4
LIPH SPCS1 LRIT2 LRFN3 TAS2R16 ZFP64 EEF1E1 ALKBH2 ZBED5 ZNF628 DMBX1 LRRTM4 DLL1 SRSF9 MAP1S SDAD1 TEKTL1 DDX18 WSB1 GSTO2 PPP1R18 KCNK7 CNST RCAN3 POGLUT1
PMVK SNX30 HS6ST2 DNAJC27 NDN HFM1 FAM3C TSPYL4 CLPTM1 EBAG9 TECR RPS26 HK1 WDR35 GALNTL5 USP18 D2HGDH MOSPD2 DZIP3 RFX7 PRP4K SMAP2 NOL7 TRAF4 MED19
BTC SLC22A25 CDHR4 CLPP EME1 UBL4B CDHR2 HAS2 KLK12 UBAP2 PDE3B RSPH14 TMX1 PITHD1 MOS CRYBA2 DDX11 CUL1 ATPSCKMT NR1H4 PYGM EYA3 GTPBP3 PHF7 SFMBT1
WDR72 AMPD2 DES SNAPC5 PRSS35 BATF AKAP8L PROM1 CABP4 AKR1B10 BCL10 TAOK3 NAP1L5 ALDH1A3 DPYSL2 SLC35E3 TPH2 RPUSD4 SLC25A29 C4orf46 TUBGCP3 SH3GLB2 PPA2 MTPAP APBB3
ACP7 ZBTB11 TMEM238 CRAT GLB1 NFRKB CFAP141 SEM1 SH3BP5 OR5J2 ATP6V0C NAV1 TCERG1 CFAP157 AIPL1 VAMP4 DRC11 MIER1 PSMD14 RAB3GAP1 RPN2 USP39 STX17 SLC17A8 AXIN1
RPE65 LTBP3 NCAPG2

Low expression (330):
DPEP1, IL18, XPA, HBP1, RRP36, CHRNG, GPR119, PPAT, MOCS3, FSCN3, PRX, DAZ2, SULT1B1, SLC46A1, DCTPP1, ORC5, FGF8, INSRR, INAVA, PCIF1, NASP, G2E3, ANKDD1B, MSTN, CD96,
ARHGAP25, KCTD21, NMT2, RNF182, RBP3, INF2, LECT2, HARS2, SYCP2, TBX22, CLBA1, LIPG, CCNB1, PARD3B, UGT2A3, RNASEH2B, SEC16B, SERPINB7, NCF1, GCK, SP6, C11orf91, SLC35G1, FRAT2, KRT24,
DDAH2, PRKD3, SLC3A2, BRPF3, EXO5, DZIP1L, VRK2, CYP3A5, NPBWR1, CTNND1, KNG1, COX7A1, C1orf210, LCLAT1, ADGRA2, CRISPLD1, CCDC14, MATN2, CACFD1, ORAI3, ITK, ACOT9, SASH1, FAM90A1, MPG,
TM4SF4, YIPF7, C1orf53, SLC10A5, LLPH, RSF1, PPFIA2, APOA4, FAM151B, KCNK15, TNFRSF25, CORO1A, CUZD1, PSMD8, ZBTB22, ARF6, C19orf25, SERP1, APOF, BCHE, MEI4, IL17RE, FAM171A2, CREB3L4, REM2,
DSCAM, NLRX1, TMEM202, QRICH1, NAB1, FAIM, PCDHA2, PHF21B, ARPP19, QRFP, TAB2, HEATR6, ATP6V0D2, FHL2, SEH1L, RBP1, BCL7C, LRRC30, TIAM2, CCHCR1, LRCH4, SPATA2L, LZIC, FAHD1, RTL3,
PLA2G15, CSHL1, WDR41, CINP, HOXD3, GUCA1B, CYP4A22, COX10, BRICD5, TRIM47, WRN, CRIPTO, NUP210L, STYK1, ZBTB44, ZNF608, TSSK3, SCN5A, MMP19, ADGRE1, MCEE, NPPC, GPHB5, DUSP13B, NEDD1,
PROZ, BSPRY, WDR86, NMI, ARHGAP22, HYAL3, THOC1, POLR1F, MFAP4, SOST, SH2D4B, RIPOR3, MATN1, CABP2, INS, ANKAR, DEGS2, FOXR1, FAM76B, SACK1A, ADAMTS18, NR2C2AP, RPA3, BCL9L, RCC1,
SOCS6, EMILIN1, FBXW4, MYLIP, CALML4, KNTC1, CYB5D2, PLA2G4D, DPAGT1, NANP, TK1, HOMER3, OC90, ADORA1, PDZK1, AUNIP, UGT2B10, DTD2, TRDN, ZBTB37, HMGCR, LIMA1, PLA2G3, GSTM4, MUC13,
NABP2, ARHGAP10, TMT1B, TAS2R41, INHBC, IL31RA, GBP4, ISX, IL17RD, PEAR1, IL2RB, C2orf80, MEGF6, SLC16A7, SELENOO, FOXS1, BORCS5, BLVRB, CD5, ITGAV, SLC17A5, WDR76, LAP3, CCRL2, MOB1B,
KCNS2, TOMM6, TRIM31, IFIT2, CGRRF1, PDZRN3, UBAC1, HOXC12, CCND3, SLC13A3, LCN12, IL24, CRIP1, FBXO6, ATP6V1G3, ANKLE2, EEFSEC, C11orf24, PWP1, GLP2R, GALNT18, GDNF, MANBAL, C6orf15, NUDT13,
ANKIB1, CCL22, CIZ1, ITPRIPL1, TPCN1, SIM1, DNASE1L3, FBXO17, UQCRQ, GDF9, GSX2, RRH, ELOVL7, FOXF1, ZFYVE1, TLE4, LCN8, GGT1, TMEM267, LYRM2, ZIC1, AGFG2, SDR42E1, DNAAF19, ZCCHC3,
FAR2, HAS1, JAZF1, RREB1, ADI1, GPBAR1, CCDC159, TCAP, CCDC85A, TNFSF4, CCN2, SLC38A9, TSLIG3A, CPB1, TBC1D12, MMP23B, PARP3, PRKAA2, PTGDR2, TXNDC2, CTNND2, KLHL15, SMURF2, NAA15, BCL2L11,
TDRD3, TSLIG3B, CSRNP2, C1orf54, MDFIC, MIER2, SCGB1A1, PLEC, CCR5, NCK1, C2, TNNC1, SHB, CXCR3, CRTAP, ARV1, SGCE, PLEKHO2, OOSP2, TNNT1, FKBP5, EQTN, RPAP2, C5AR1, HIRA,
FADD, DMRT3, NCKAP5, ISY1-RAB43, CHRNA3

Gene set: periventricular stratum of m2Lim
